Organism: Caenorhabditis elegans
Source: WormBase anatomy annotations

Genes expressed here (17):
- ace-2 (Carboxylic ester hydrolase): WBPaper00049020
- acr-2 (Acetylcholine receptor subunit beta-type acr-2): WBPaper00060815 | enriched, WBPaper00061651
- lin-41 (Protein lin-41): WBPaper00061922
- unc-6 (Netrin unc-6): WBPaper00002378 | enriched, WBPaper00066550
- cfi-1 (AT-rich interactive domain-containing protein cfi-1): WBPaper00051453
- cho-1 (High-affinity choline transporter 1): WBPaper00049020 | enriched, WBPaper00061651
- dbl-1 (Protein dbl-1): WBPaper00003401 | enriched, WBPaper00066550
- bnc-1 (Basonuclin zinc finger protein homolog): WBPaper00051453 | enriched, WBPaper00061651
- pag-3 (Zinc finger protein GFI1 homolog pag-3): WBPaper00002800; WBPaper00005229
- unc-3 (Transcription factor unc-3): WBPaper00059042
- exc-7 (RRM domain-containing protein): WBPaper00058767 | enriched, WBPaper00061651
- mab-5 (Homeobox protein mab-5): WBPaper00060123; WBPaper00062521
- del-1 (Amiloride-sensitive sodium channel subunit alpha;Degenerin del-1): WBPaper00051453
- unc-17 (Vesicular acetylcholine transporter unc-17): WBPaper00049020
- lin-39 (Homeobox protein lin-39): WBPaper00059042; WBPaper00060123; WBPaper00062521 | enriched, WBPaper00066550
- unc-4 (Homeobox protein unc-4): WBPaper00060123 | enriched, WBPaper00061651
- unc-62 (Homeobox protein unc-62): WBPaper00060123 | enriched, WBPaper00061651

Genes expressed here: WBPaper00060123 (19):
zfh-2 mec-3 ceh-41 ceh-39 ceh-100 nsy-7 ceh-18 ceh-44 ceh-58 ceh-30 ceh-89 ceh-20 ceh-88 ceh-74 ceh-48 ceh-38 ceh-82 ceh-13 ceh-21

Genes expressed here: enriched, WBPaper00061651 (68):
nanp-1, ZC155.2, lgc-36, Y119C1B.3, twk-48, snt-1, nssp-78, nlp-21, tent-5, Y53F4B.51, oig-5, oaz-1, tpan-1, F38B6.2, gem-4, F32B4.5, nlp-9, unc-41, ftt-2, ric-4, nlp-71, unc-80, VM106R.1, C30E1.9, unc-69,
K07C11.7, twk-30, frm-1, glb-22, enol-1, soem-1, nlp-13, F08D12.12, Y43F8B.2, his-24, ttr-52, vps-25, Y55B1BR.6, hsp-70, pck-1, his-72, xbp-1, cle-1, tsp-7, twk-40, eat-6, C08G9.1, K09F6.10, hex-1, K09F6.13,
F47D12.3, aldo-1, mec-12, unc-115, gpr-158, twk-49, T10B5.4, T28D6.5, cpx-1, kin-1, K09E4.4, W05H12.1, nssp-12, gpd-2, tos-1, rab-3, twk-43, mfsd-6

Genes expressed here: enriched, WBPaper00061651; WBPaper00066550 (24):
pqn-52, W02C12.2, ZK622.5, gar-2, zyx-1, C13A2.12, lin-15B, F22B5.4, F52A8.3, hsp-16.11, F38B6.17, madd-4, F43C9.2, F08G5.3, nlp-15, lgc-31, sfrp-1, tba-2, nlp-58, lin-15A, C01C4.3, T19C3.3, unc-54, blos-2

Genes expressed here: enriched, WBPaper00066550 (73):
- lron-10 (eLRR (extracellular Leucine-Rich Repeat) ONly)
- flp-32 (FMRF-Like Peptide)
- C44H4.6 (Protein kinase domain-containing protein)
- T19C4.5 (GLOBIN domain-containing protein)
- C06G3.3 (uncharacterized protein)
- unc-43 (Calcium/calmodulin-dependent protein kinase II association-domain domain-containing protein;Calcium/calmodulin-dependent protein kinase type II)
- pdhk-2 (putative)
- apl-1 (Amyloid-beta-like protein)
- rpl-17 (Large ribosomal subunit protein uL22)
- R53.5 (Peroxiredoxin-like 2A)
- kpc-1 (Furin-like protease kpc-1)
- mig-1 (Frizzled-4)
- ZK1320.13 (Purkinje cell protein 4-like protein 1)
- C15H9.9 (Protein sleepless)
- sod-4 (Extracellular superoxide dismutase;Superoxide dismutase)
- C04E6.7 (HAD family phosphatase)
- vnut-1 (Major facilitator superfamily (MFS) profile domain-containing protein)
- jnk-1 (Stress-activated protein kinase jnk-1)
- ccep-135 (uncharacterized protein)
- F57B1.5 (MARVEL domain-containing protein)
- B0563.18 (Transposase)
- marc-5 (RING-CH-type domain-containing protein)
- ncam-1 (NCAM (neural cell adhesion molecule) homolog)
- twk-7 (TWiK family of potassium channels protein 7)
- K09F6.9 (Major sperm protein)
- tag-180 (VWFA domain-containing protein)
- K02A2.5 (uncharacterized protein)
- T13H5.1 (Receptor-type tyrosine-protein phosphatase kappa;Receptor-type tyrosine-protein phosphatase mu;protein-tyrosine-phosphatase)
- rpl-15 (Large ribosomal subunit protein eL15)
- rplp-0 (Large ribosomal subunit protein uL10)
- dmsr-5 (G-protein coupled receptors family 1 profile domain-containing protein)
- T27E4.1 (C2 domain-containing protein)
- zig-8 (Zwei Ig domain protein zig-8)
- C47E8.3 (G-protein coupled receptors family 1 profile domain-containing protein)
- M03F8.6 (Neur_chan_LBD domain-containing protein)
- hsp-16.48 (Heat shock protein Hsp-16.48/Hsp-16.49)
- gnrr-4 (G-protein coupled receptors family 1 profile domain-containing protein)
- hum-1 (Unconventional myosin-Ie)
- cpna-5 (Copine family protein 5)
- ccb-2 (SH3 domain-containing protein)
- F46A8.13 (ncRNA)
- rpl-26 (Large ribosomal subunit protein uL24)
- rmh-1 (RecQ-mediated genome instability protein 1 homolog)
- ben-1 (Tubulin beta chain)
- C09G1.4 (uncharacterized protein)
- kvs-1 (BTB domain-containing protein)
- rps-7 (Small ribosomal subunit protein eS7)
- nssp-19 (Neuropeptide-Like Protein)
- feh-1 (Amyloid beta A4 precursor protein-binding family B member 2-like;Protein Fe65 homolog)
- rps-5 (Small ribosomal subunit protein uS7)
- sto-5 (Band 7 domain-containing protein)
- ZK829.7 (Enoyl reductase (ER) domain-containing protein)
- flp-9 (KPSFVRF-amide 2)
- tes-1 (uncharacterized protein)
- Y72A10A.1 (F-box domain-containing protein;F-box/FBD/LRR-repeat protein;FBD domain-containing protein)
- DH11.5 (C2 domain-containing protein)
- C05C12.6 (uncharacterized protein)
- nte-1 (Patatin-like phospholipase domain-containing protein ZK370.4)
- snt-5 (C2 domain-containing protein)
- vab-8 (Kinesin-like protein vab-8)
- hsp-16.41 (Heat shock protein Hsp-16.41)
- F36H9.7 (UPAR/Ly6 domain-containing protein)
- linc-35 (ncRNA)
- tlp-1 (Zinc finger protein tlp-1)
- lact-5 (Beta-lactamase-related domain-containing protein)
- rfip-1 (FIP-RBD domain-containing protein)
- far-1 (Fatty-acid and retinol-binding protein 1)
- T07F12.4 (Protein kinase domain-containing protein)
- F36G3.2 (GNAT family N-acetyltransferase)
- T10C6.7 (F-box domain-containing protein)
- sulp-2 (STAS domain-containing protein)
- trhr-1 (Thyrotropin-releasing hormone receptor)
- hsp-16.2 (Heat shock protein hsp-16.2;SHSP domain-containing protein)

Structure: VA7
Ventral cord motor neuron, innervates ventral body muscles
Identifier: WBbt:0004860
Parent terms: is a ventral cord neuron; is a VA neuron
